Compound: cyclophosphamide
Species: Homo sapiens
Database: DSigDB
Evidence: text mining of abstracts

Genes named with it (191):
- IL6R: PMID 24093733, 24093733, 24093733, 23147976, 22009607, 21373362
- GCK: PMID 22416393, 21036758, 21036758, 19365737, 22649741, 23860526
- RTEL1: PMID 22362240, 20041274, 22099932, 20521053, 23053189, 23095791
- CEBPZ: PMID 19861575, 20367136, 21303452, 22099932, 21775097, 21864039
- VTRNA1-1: PMID 24117268, 22865090, 23636721, 22613014, 24704367
- IL13: PMID 22822676, 24501532, 22468806, 23010795, 20234776, 21329543
- TLR4: PMID 21575742, 20386085, 21898393, 23506991, 23368428, 24499354
- PGAP1 (post-GPI attachment to proteins inositol deacylase 1): PMID 20625902, 23688746, 23086750, 23087804, 23318862, 23413591
- HLP: PMID 19376514, 21417835, 23160467, 22525224, 22245954, 21487929
- NELFCD: PMID 21673660, 21649551, 21611872, 23774843, 21444678, 22711009
- FOXP3 (forkhead box P3): PMID 22842478, 21209284, 23446139, 22926062, 23225438, 21351096
- TUBE1 (tubulin epsilon 1): PMID 19950395, 20362070, 19761867, 24903226, 20576719, 20576719
- SYF2: PMID 21882133, 25097791, 24435035, 20042261, 24900930, 24708918
- HMOX1: PMID 24341930, 24709186, 24709186, 21088618, 21088618, 23051186
- ICOS: PMID 24316550, 23799000, 21394107, 24466173, 21157645
- SH3PXD2A (SH3 and PX domains 2A): PMID 21741827, 22716012, 21638049, 20480225, 21111561, 21874232
- IFNA1: PMID 22434140, 21611872, 24416401, 23593203, 20601187, 22711009
- PPIG: PMID 23346482, 20346049, 21605172, 22647456, 22638760, 21414973
- ATN1: PMID 22699803, 24435807, 22847974, 24205141, 21722394, 22546866
- PGP: PMID 22287017, 21315284, 23975064, 20878126, 23773525, 23211308
- ROS1: PMID 24412495, 23100198, 20456419, 23889539, 21972007, 23220588
- ACE: PMID 21558430, 21080348, 22454756, 21069676, 24029426, 21326955
- CYP2C8: PMID 20358205, 20206921, 21818843, 20566340, 22175647, 21175440
- MRPL23: PMID 21538347, 22859605, 22837483, 24215158, 23404195, 24780756
- IL10 (interleukin 10): PMID 19590872, 20939436, 24080320, 23185784, 21515097, 23659474
- CASP3: PMID 20459044, 23260087, 23000307, 22267539, 22267539, 21057160
- F3: PMID 20937032, 23257771, 20536992, 19826896, 22941793, 21996575
- SLC25A20: PMID 23042256, 22308288, 23160467, 23160467, 21487929
- PRF1: PMID 23663075, 23659474, 23223128, 24709189, 21642867, 22814394
- MTR: PMID 21844065, 19770795, 21865410, 20350962, 23358715, 24269385
- SERPINA1: PMID 19376514, 23826324, 22047044, 24480791, 21731212, 19659514
- CD79A: PMID 23610041, 23278643, 22259636, 24335377, 24369223, 23986017
- MPO: PMID 22350578, 19639322, 22307556, 20661687, 24986845, 23636721
- NCAM1 (neural cell adhesion molecule 1): PMID 20128658, 23801132, 24415885, 23087804, 21226894, 23791544
- CDT1: PMID 23725642, 22803083, 23999597, 23999597, 21057160, 23340299
- CPA1: PMID 23824013, 23922029, 22641525, 19653275, 21487929, 23136722
- IRF6: PMID 22133665, 20346445, 23799000, 22734420, 20069379, 23368428
- ATP1B1: PMID 22032150, 22256763, 21336027, 21336027, 21980563
- IGHV3-16: PMID 19376514, 21431478, 24480791, 21731212, 24535908, 20303013
- KDR: PMID 19701751, 25076256, 25076256, 19821819, 23383198, 22883026
- BTG3: PMID 21912022, 24218286, 20352228, 19536546, 22089057, 22421776
- IGH (immunoglobulin heavy locus): PMID 20697090, 22608309, 21881978, 24652989, 22675167, 23086750
- KRT5: PMID 21519545, 23483540, 23053638, 21063406, 20209131, 20593180
- ACR: PMID 21052569, 22247729, 23100607, 20008921, 21282296, 24113882
- PR@: PMID 22774527, 23818347, 22487536, 20223731, 19547918, 23909065
- POMC: PMID 20871403, 22378659, 22475105, 23378230, 23832471, 20420176
- LYZ: PMID 23344194, 21035534, 22310172, 22783742, 22454756, 24090456
- PLXNA3: PMID 22516994, 22468806, 20846713, 22615660, 24179099, 24304374
- NGF: PMID 21605172, 22865090, 19996110, 21717507, 20127836, 20127836
- F9: PMID 23257771, 20536992, 23233606, 25051933, 20407848, 23207822
- EFS: PMID 23460351, 23129746, 23703725, 21298769, 21474302, 20062091
- MTX1: PMID 22376015, 22614882, 23815925, 23142536, 22967382, 19914958
- CYP2B6: PMID 21818843, 21447737, 21165551, 21165551, 19376514, 22640811
- HPD: PMID 23977338, 22072556, 24710191, 24637521, 24719405, 21898393
- IGFBP1: PMID 23212100, 23212100, 20145127, 20145127, 22579999, 20205771
- TCOF1: PMID 23902422, 20531395, 23193663, 24065482, 20478057, 24571982
- CSH1: PMID 21317935, 24020520, 23142536, 22424983, 21372222, 24152517
- BCL6: PMID 22147991, 20498406, 23335369, 25054764, 21718130, 24336156
- FLT1: PMID 22392642, 19821819, 22129512, 23383198, 22014006, 23146280
- SMUG1 (single-strand-selective monofunctional uracil-DNA glycosylase 1): PMID 20461370, 20848227, 22695339, 23133822, 22093944, 20717826
- CD8A: PMID 21156650, 23303666, 21690475, 22550390, 23819914, 23557194
- BCL2L1: PMID 24814395, 21987607, 20399959, 22115752, 20719903, 19865799
- ACHE: PMID 21999734, 22229321, 21726608, 20652634, 22057263, 21151975
- CYREN: PMID 20677264, 22430161, 21865410, 20648644, 23260573, 23940080
- TLR2: PMID 23684552, 20493849, 20093776, 21907652, 21723424
- THBS1: PMID 20449626, 23228633, 23979202, 23649709, 22382585, 24810046
- CTD (Coats disease): PMID 23233155, 20627385, 24668541, 23807847, 23094815, 22498739
- INS: PMID 22580347, 24416401, 20085940, 21519830, 22723579, 21784536
- NR4A1: PMID 20732932, 22610153, 21921285, 20697801, 20421266, 20458045
- CBX8: PMID 24471060, 24471060, 23728939, 21245939, 24235831, 21733985
- ACKR5: PMID 21303454, 22589273, 24891624, 24485462, 21533812, 23541724
- IL2: PMID 23462016, 20932729, 22212503, 22393002, 20693845, 24528541
- NPHS1: PMID 22767414, 20440214, 21672106, 23468032, 23987145
- P2RY2 (purinergic receptor P2Y2): PMID 20045252, 24571059, 22241355, 21675966, 20851691, 23666265
- CR1: PMID 21951683, 24693185, 21924223, 21232621, 21549217, 23467126
- PRDX2: PMID 23048078, 20470373, 21806349, 20818920, 23449635, 22234679
- CSF2: PMID 22086161, 21908736, 21275174, 23899354, 24942756, 20036354
- VEGFA: PMID 21970854, 20207185, 23587228, 23613412, 22967380, 23260087
- HBB: PMID 22675393, 22211366, 23996746, 23716887, 23298519, 24338719
- CSF1: PMID 21800116, 24837302, 23629426, 21815185, 24117026, 23477152
- BRD2: PMID 23102860, 24851267, 24057193, 23154067, 21489977, 24639699
- ESR1: PMID 21397505, 21358298, 21248440, 21516302, 21234672, 20479407
- CYGB (cytoglobin): PMID 25028963, 21363914, 24769015, 20566340, 23259139, 23160467
- SLC7A1: PMID 22036974, 22305782, 22285266, 21949087, 21042470, 22241626
- AKR1B1: PMID 20927252, 21837479, 20798686, 19788508, 20593180, 21528410
- IFNA17: PMID 24005146, 20563804, 20229137, 20412698, 20412698, 21819489
- CXCL12: PMID 21209284, 22890928, 20032115, 22607768, 24254274
- ISYNA1: PMID 21893984, 23250825, 24428090, 24879098, 25090026, 23810843
- SOD1: PMID 21042470, 20878549, 20850515, 20465226, 22545422, 24051192
- CD2: PMID 22611915, 21762774, 21818977, 23500431, 23424875, 22953734
- IRF4: PMID 25054764, 21718130, 23775019, 22175899, 20809421, 23791544
- REG3A: PMID 20171431, 20195560, 22382223, 20846744, 24800597, 23418611
- KIT: PMID 21087394, 21087394, 22890928, 23463338, 21697514, 22014006
- TOP2A: PMID 21188112, 21917518, 20079691, 20038724, 22042366, 20371687
- BCL2: PMID 23057331, 20353718, 20060418, 21560315, 21628859, 23233611
- IL18: PMID 20140691, 21575062, 21575062, 23629426, 22329339
- ANC: PMID 21663651, 23815925, 22781605, 23629563, 21362242, 21744324
- CXCR1 (C-X-C motif chemokine receptor 1): PMID 21368403, 24117268, 24192198, 21423807, 22589273, 23683582
- MYC: PMID 24719189, 23233611, 23569384, 24931464, 21741827, 20498406
- CD34 (CD34 molecule): PMID 22227496, 23911305, 23257404, 24467413, 24525280, 21959988
- TACR2 (tachykinin receptor 2): PMID 22266913, 21209284, 24403451, 24246358, 24115338, 20032115
- EGF: PMID 20387330, 20387330, 23032626, 21719750, 24140631, 22833344
- CD4: PMID 20442677, 22996366, 23734904, 20978474, 21649551, 22550390
- TMED1: PMID 23409986, 22086735, 19646755, 23142275, 21074342, 24617050
- CYCS: PMID 21156088, 21531236, 22984276, 24703567, 21381781, 21328459
- ALB: PMID 21553449, 22097343, 20616662, 24749369, 25043091, 24744152
- IL3: PMID 21232621, 21697514, 24837302, 23453120, 24467540, 24467540
- MTOR: PMID 23603466, 20156674, 22525224, 22926531, 22129044, 20539272
- STAT3: PMID 21792892, 21792892, 23233648, 20093776, 24220563, 24949077
- OXSM: PMID 23169794, 22641525, 24325060, 22014006, 20234820
- MCL1: PMID 20631380, 21320281, 24814395, 23297121, 21994123, 21430357
- IGLL3P: PMID 21041503, 21880609, 22768993, 23925736, 24767157, 22726625
- REXO1L1P: PMID 21834633, 21772021, 20573578, 21204889, 22286819, 21605493
- TNF: PMID 22092799, 21484770, 23717900, 21279976, 20889243, 22038317
- RNASEH2A: PMID 24841652, 24841652, 24466173, 23650119, 23810843
- EPHB2 (EPH receptor B2): PMID 23233648, 23840259, 21553225, 22646666, 21337384, 22742729
- COX8C (cytochrome c oxidase subunit 8C): PMID 24841652, 21325445, 24955264, 20407848, 23207822, 22690149
- VIM: PMID 25009755, 23718201, 22639511, 20205771, 20209131, 23994981
- IL27: PMID 23142275, 21880982, 23469603, 24607504, 24635166, 24635166
- CD44: PMID 21234567, 22667156, 19464751, 23649709, 21559013, 21050466
- PITX1: PMID 21385544, 24093733, 20453447, 20453448, 23641277, 22448704
- CD99: PMID 23475435, 22557788, 22639511, 23853184, 22466114
- CREBRF: PMID 22168274, 24048793, 22675167, 23086750, 24128861
- TSC1: PMID 22315133, 22811582, 23580179, 20735432, 20371444, 21504712
- ASPA: PMID 25017669, 21091923, 20427294, 20039429, 24974578, 24088957
- LDHA: PMID 20871031, 21447004, 21498532, 20655303, 23352640, 22800091
- IFNB1: PMID 20461429, 20837859, 21179613, 21547093, 20844305, 20663416
- FCER2: PMID 23318862, 23372915, 22333190, 24104591, 21615612, 20364575
- B3GAT1: PMID 22560674, 22539294, 21482699, 21132332, 24451791, 23666265
- TP53: PMID 20124494, 20170545, 20170545, 24671466, 21885123, 23506191
- SGCD: PMID 24638331, 24638381, 24638383, 24638481, 24638386, 24638457
- ALDH1A1: PMID 22080062, 23999597, 21559013, 24212669, 24387105, 24677340
- IL6: PMID 23853724, 23672535, 24387632, 22661192, 22667143, 23435348
- CDKN2A: PMID 23257424, 23569384, 22811582, 20573267, 20435884, 20435884
- CSF3: PMID 21793175, 21645930, 22212503, 22266913, 22266913, 24525280
- SYP: PMID 20591162, 24004513, 24169396, 22824577, 19995788, 23155283
- H2AX: PMID 21439308, 24440659, 23144294, 22454429, 24376696, 22307137
- CD86: PMID 20487643, 22576342, 22803439, 21040569, 21039467, 19952956
- TRAPPC9: PMID 24798181, 21078813, 21275174, 24954446, 20004692, 20036354
- CFDP1: PMID 21550044, 20117996, 22946026, 23350347, 22007215, 20083664
- IGLL2P: PMID 24986845, 23394705, 22526363, 24747336, 22833344, 23712292
- DES: PMID 25009755, 22639511, 19995788, 21776193, 23994981, 21159176
- TNFRSF8: PMID 24951144, 23775019, 21681970, 24023323, 21712478, 24750367
- GSTT1: PMID 21431478, 24480791, 21731212, 24535908, 20303013, 20568049
- RHO: PMID 21205223, 23929083, 24447473, 21484179, 23295015, 22981522
- MMP9: PMID 22041773, 23143555, 21587257, 20819433, 21322951, 23368428
- YWHAG: PMID 23489519, 22315133, 22526363, 24054720, 24652989, 24985173
- EGFR: PMID 21982342, 21516302, 22042958, 21234672, 23129778, 24725534
- TAOK1: PMID 22551999, 24810028, 20809973, 20564628, 21932136
- MAPK3: PMID 21705143, 21512138, 19996110, 21337384, 23810843
- PGR: PMID 21831721, 23032626, 21358298, 21358298, 21719750, 23740447
- EREG: PMID 24743285, 21741827, 21559013, 23756360, 24617050, 20371687
- SP5: PMID 22458263, 22458263, 22458263, 21092132, 21092132, 21092132
- RAPGEF5: PMID 21044456, 21612754, 21080348, 21722606, 22095945, 23160261
- THM: PMID 21591443, 23996733, 21892103, 24765263, 24326856, 20608087
- OPTN (optineurin): PMID 21423807, 21423807, 20652634, 20456419, 21079197, 22792862
- FANCC: PMID 20829329, 22690524, 20740365, 21971664, 21277101, 22811582
- SAA1: PMID 20022185, 19732379, 20018919, 22527354, 23776496, 23551397
- AURKB (aurora kinase B): PMID 20083664, 22147991, 22241156, 20056130, 24728467, 20551277
- ETFB: PMID 24331154, 22730100, 23983712, 24593215, 22494623, 22494623
- PCNA: PMID 20459044, 21850201, 23260087, 21560315, 21560315, 23422538
- SMG1: PMID 21691743, 22749619, 23368428, 24638481, 24677828, 24638389
- IFNG: PMID 22303814, 21690475, 21989444, 19922500, 21197273, 22139992
- GBA1: PMID 22413767, 22183251, 22133772, 21806349, 23621263, 23449635
- ERBB2: PMID 21676504, 21831721, 23522309, 20133257, 23587228, 20346445
- IL4: PMID 23236832, 23236832, 20036354, 21091718, 20601187, 22711009
- HSPA4: PMID 24903226, 21352555, 24307543, 22458263, 21092132
- DDX53: PMID 24064977, 20926976, 22926062, 20386085, 23604999, 22740080
- NSG1: PMID 24691377, 23474480, 23980684, 24779766, 20891011, 22675167
- NUP214: PMID 22310616, 22429259, 22167612, 22820853, 20220333, 21674414
- DDR2: PMID 21907275, 23252559, 22035416, 23488601, 23209748, 24652989
- F8: PMID 24358271, 22517903, 25051933, 24955264, 20229686, 22027758
- BRCA1: PMID 20205718, 24402422, 21766209, 20008645, 20209131, 22967451
- RPN2: PMID 21403446, 20647717, 24196076, 21487460, 21160266, 21403449
- IL2RA: PMID 22996366, 20693845, 24316550, 23446139, 22068660, 21351096
- ADAMTS13: PMID 24481640, 19784542, 20478057, 23095791, 22404639, 23994977
- PRSS2: PMID 23663075, 22360982, 23659474, 20877570, 24709189, 21642867
- USO1: PMID 23663683, 23206845, 22269114, 21681924, 21885123, 22089095
- IREB2: PMID 22252350, 23130581, 22106844, 21844259, 24328462, 23158013
- ASRGL1: PMID 24164537, 22911257, 20230577, 21257510, 22380460, 22708276
- PTPRC: PMID 21963591, 23038003, 22259636, 23234751, 23986017, 21681970
- JPT1: PMID 22007553, 24090996, 24652989, 23086750, 24301524, 21103787
- HERC2: PMID 22634411, 24835936, 23685801, 22252192, 21559160, 20947548
- IL15: PMID 23303666, 23395935, 24926701, 20849361, 24719405, 19464751
- GPX1: PMID 23494828, 24750744, 20052769, 22135534, 21772021, 21279551
- PPARG: PMID 22237627, 21503586, 22667156, 23212100, 22007215, 21447737
- CCR2: PMID 23775714, 20083664, 24780756, 23594826, 23594826, 22458263
- ALDH1B1: PMID 20087683, 20563255, 21358440, 24225944, 23433850, 23252950
- SART3: PMID 21880609, 23740447, 22587388, 21169260, 21533812, 22152853
- TYRP1: PMID 21768179, 24057193, 22847974, 24593672, 22703605, 20305034
- CD19: PMID 23687489, 23236832, 21487038, 21849486, 22661192, 22241156
